Organism: Homo sapiens
Source: GenCC gene-disease validity submissions

Genes (1):
- SPAG7 (sperm associated antigen 7): limited (autosomal dominant, PanelApp Australia) PMID:24452265

Disease: PFAPA syndrome
Identifier: MONDO:0018540
